# cholelithiasis

Organism: Rattus norvegicus
Source: Rat Genome Database disease ontology annotations
Evidence codes: ISO sequence orthology

Presence or formation of GALLSTONES in the BILIARY TRACT, usually in the gallbladder (CHOLECYSTOLITHIASIS) or the common bile duct (CHOLEDOCHOLITHIASIS).

Genes annotated directly (16):
- Alas2 (5'-aminolevulinate synthase 2): ISO from ClinVar
- Alx4 (ALX homeobox 4): ISO from ClinVar PMID:19692347
- Apoe (apolipoprotein E): susceptibility, ISO PMID:18296645
- Aspg (asparaginase): ISO from CTD PMID:12902918
- Cckar (cholecystokinin A receptor): ISO PMID:15908333
- Cftr (CF transmembrane conductance regulator): ISO PMID:12184527
- Cyp17a1 (cytochrome P450, family 17, subfamily a, polypeptide 1): ISO PMID:16381022
- Dnase1l3 (deoxyribonuclease 1L3): ISO from ClinVar PMID:25741868
- Echs1 (enoyl-CoA hydratase, short chain 1): ISO from ClinVar PMID:25741868
- Neurog3 (neurogenin 3): ISO from ClinVar PMID:25741868
- Plekhg2 (pleckstrin homology and RhoGEF domain containing G2): ISO from ClinVar PMID:25741868
- Slc12a2 (solute carrier family 12 member 2): ISO from ClinVar PMID:25741868
- Soat2 (sterol O-acyltransferase 2): susceptibility, ISO PMID:11100118
- Sqle (squalene epoxidase): ISO PMID:14684588
- Srebf2 (sterol regulatory element binding transcription factor 2): ISO PMID:15062879
- Ugt1a1 (UDP glucuronosyltransferase family 1 member A1): susceptibility, ISO PMID:10498597; ISO PMID:17593033; ISO PMID:18081723

Further genes annotated to more specific terms (8):
- Abcb4 (ATP binding cassette subfamily B member 4)
- Cck (cholecystokinin)
- Smad4 (SMAD family member 4)
- Pla2g2a (phospholipase A2 group IIA)
- Pot1 (protection of telomeres 1)
- Abcg8 (ATP binding cassette subfamily G member 8)
- Hmgcr (3-hydroxy-3-methylglutaryl-CoA reductase)
- Gnas (GNAS complex locus)

Identifier: DOID:10211
Synonyms: Cholelithiases
Parent terms: is a gallbladder disease; is a biliary tract disease
Child terms with annotated genes: cholecystolithiasis (9); choledocholithiasis (1); Gallstones (8)
